microRNA set: Cardiac arrest
Species: Homo sapiens
Database: miEAA, MNDR precursor

microRNAs (1):
- hsa-mir-124-1
